Disease: Charcot-Marie-Tooth disease type 2A2B
Species: Rattus norvegicus
Database: Rat Genome Database disease ontology annotations
Description: A Charcot-Marie-Tooth disease type 2 characterized by onset of peripheral neuropathy in the first years of life that has material basis in homozygous or compound heterozygous mutation in the MFN2 gene on chromosome 1p36.22.
Identifier: DOID:0111557
Synonyms: AR-CMT2, Ouvrier type; autosomal recessive Charcot-Marie-Tooth disease, Ouvrier type; axonal Charcot-Marie-Tooth disease, autosomal recessive, type 2A2B; axonal Charcot-Marie-Tooth disease, type 2A2B; CHARCOT-MARIE-TOOTH DISEASE, AXONAL, AUTOSOMAL RECESSIVE, TYPE 2A2B; CMT2A2B
Parent terms: is a autosomal recessive disease; is a Charcot-Marie-Tooth Disease Type 2A2
Evidence codes: ISO sequence orthology

Genes annotated directly (1):
- Mfn2 (mitofusin 2): ISO from OMIM; ISO from ClinVar PMID:16043786
